Organism: Homo sapiens
Source: Orphanet rare diseases and associated genes

Associated genes (1):
- WDR45 (WD repeat domain 45): disease-causing germline mutation(s), PMID:23435086

Disease: Beta-propeller protein-associated neurodegeneration
Beta-propeller protein-associated neurodegeneration (BPAN), also known as static encephalopathy of childhood with neurodegeneration in adulthood, is a rare form of neurodegeneration with brain iron accumulation (NBIA) characterized by early-onset developmental delay and further neurological deterioration in early adulthood.
Identifier: ORPHA:329284
Parent terms: is a Neurodegeneration with brain iron accumulation; is a Rare syndromic intellectual disability without multiple congenital anomalies/dysmorphic syndrome
